Cell type: Fibroblast, Vocal cord, Laryngeal Squamous Cell Carcinoma
Species: Homo sapiens
Database: CellMarker 2.0
Cell Ontology: CL:0000057
Papers: Cellular heterogeneity landscape in laryngeal squamous cell carcinoma. International journal of cancer 2020 (PMID 32638385)
Tissue: Vocal cord
Condition: Laryngeal Squamous Cell Carcinoma

Marker genes (2):
- COL3A1 (collagen type III alpha 1 chain): experiment (PMID 32638385)
- COL1A2 (collagen type I alpha 2 chain): experiment (PMID 32638385)
